Organism: Schizosaccharomyces pombe
Source: PomBase single-locus phenotype annotations

Genes whose perturbation gives this phenotype (1):
- fic1 (contractile ring-membrane anchor Fic1): fic1-2A (amino_acid_mutation, Not assayed or wild type, microscopy) PMID:37158439

Phenotype: normal cleavage furrow ingression
A cellular process phenotype observed in the vegetative growth phase of the life cycle in which cleavage furrow ingression is normal (i.e. indistinguishable from wild type).
Identifier: FYPO:0006879
Synonyms: normal cleavage furrow ingression during vegetative growth
Parent terms: is a normal cytokinesis
